chemical compound accumulation: increased (Ins-1-P-Cer-A)
Saccharomyces cerevisiae S288C, Saccharomyces Genome Database phenotype annotations

Parent terms: is a chemical compound accumulation: increased

Genes whose perturbation gives this phenotype (1):
- ELO3 (fatty acid elongase ELO3): null, classical genetics, increased levels of IPC-A and IPC-B in the null mutant PMID:28745545
